Organism: Homo sapiens
Source: Enrichr library lncHUB lncRNA Co-Expression
Set type: genes whose expression correlates most with the named gene across public RNA-seq samples
Resource: https://amp.pharm.mssm.edu/lnchub/

Genes (100):
PSMD9, PIR, CENPVL1, FEZF2, SSX4B, CDKN3, POU2AF3, SSX4, POU2F3, CDH15, RBM38, KIF20A, AIRE, CHRND, OTX2, IRX1, HSPA1A, GNG13, PSG9, OC90, IL13RA1, CRHR2, MAGEA1, MYOG, SAE1,
LINGO2, CIART, KRT83, MEIOC, OR56A1, ZNF705A, ADTRP, CNIH3, PTPN7, ATOH7, TLR9, TAMALIN, RCC2, BATF3, HMX2, RGS21, C1orf141, FOXB1, PIK3R5, SH2D7, IL10, STK38, LANCL3, IQCM, OR56A3,
FOXE3, NMU, SSX7, TAS1R3, TMEM244, PXT1, IL23R, GFI1B, KCNB2, PNMA5, LZIC, TMEM238L, AVIL, CALHM3, SH2D6, CALHM1, TCF15, MYMK, MSTN, TLX3, MORC1, ANP32E, RPRM, CDK1, PIK3CG,
SOX14, BMX, MEIOB, NUF2, HTR3D, SOHLH1, DFFA, C5orf58, SPC25, TAS1R1, HOXC5, CSK, C1orf115, CLEC4A, POU2AF2, TFAP2E, RGS13, IRAG2, TRPM5, HTR3E, ALKAL1, RAD54B, CCDC28B, HTR3C, HCCS

Set: HTR3E-AS1
